# resolution of meiotic recombination intermediates

Organism: Homo sapiens
Source: Harmonizome dataset GO Biological Process Annotations 2025
Set type: biological process
Association: gene-biological process associations from curated gene annotations
Measurement: association by literature curation

The cleavage and rejoining of intermediates, such as Holliday junctions, formed during meiotic recombination to produce two intact molecules in which genetic material has been exchanged. (Gene Ontology, GO_0000712)

Genes (15):
CENPS-CORT, EME2, FANCM, EME1, ERCC4, SHOC1, MUS81, SLX4, HFM1, RMI1, CENPX, ANKLE1, TOP2A, TOP2B, MEIOB

Link: http://amigo.geneontology.org/amigo/term/GO:0000712
